Organism: Homo sapiens
Source: GenCC gene-disease validity submissions

Genes (1):
- CPT1C (carnitine palmitoyltransferase 1C): limited (autosomal dominant, Ambry Genetics); strong (autosomal dominant, Labcorp Genetics (formerly Invitae)) PMID:23973755 PMID:25751282; supportive (autosomal dominant, Orphanet) PMID:25751282; limited (autosomal recessive, LiferaOmics) PMID:23973755 PMID:25751282

Disease: hereditary spastic paraplegia 73
Identifier: MONDO:0014568
